Cytokine unspecific (CYK)
Therapeutic Target Database, clinical trial target



Drugs by highest clinical status
Phase 1: BMEC-1217B (regulator); PF-06817024 (modulator)
